usp9x
Homo sapiens, Harmonizome dataset GeneRIF Biological Term Annotations

ubiquitin specific peptidase 9, X-linked. This gene is a member of the peptidase C19 family and encodes a protein that is similar to ubiquitin-specific proteases. Though this gene is located on the X chromosome, it escapes X-inactivation. Mutations in this gene have been associated with Turner syndrome. Alternate transcriptional splice variants, encoding different isoforms, have been characterized. [provided by RefSeq, Jul 2008] (NCBI Entrez Gene Database, 8239)

Set type: biological term
Association: gene-biological term associations from literature-supported statements describing functions of genes
Measurement: association by literature curation

Genes (13):
BCL2L1 FOXO3 MARCHF7 MARK4 MCL1 MIR26B MTOR NUAK1 PEX5 SMN1 SMURF1 USP7 USP9X
